# 16166618-SuppTable1

Organism: Homo sapiens
Source: Harmonizome dataset GeneSigDB Published Gene Signatures
Set type: PubMedID
Association: gene-PubMedID associations by PubMedID of publication reporting gene signature
Measurement: association by data aggregation

Genes (83):
- CYP1B1 (cytochrome P450 family 1 subfamily B member 1)
- SPP1 (secreted phosphoprotein 1)
- CD69 (CD69 molecule)
- BASP1 (brain abundant membrane attached signal protein 1)
- PIM1 (Pim-1 proto-oncogene, serine/threonine kinase)
- ITGAX (integrin subunit alpha X)
- WWTR1 (WW domain containing transcription regulator 1)
- CXADR (CXADR cell adhesion molecule)
- TMEM273 (transmembrane protein 273)
- CSTB (cystatin B)
- CLEC5A (C-type lectin domain containing 5A)
- BCAT1 (branched chain amino acid transaminase 1)
- CCL20 (C-C motif chemokine ligand 20)
- FGR (FGR proto-oncogene, Src family tyrosine kinase)
- EPB41L5 (erythrocyte membrane protein band 4.1 like 5)
- ADGRE1 (adhesion G protein-coupled receptor E1)
- NFIA (nuclear factor I A)
- ENPP5 (ectonucleotide pyrophosphatase/phosphodiesterase family member 5)
- FCN1 (ficolin 1)
- CFB (complement factor B)
- TREM2 (triggering receptor expressed on myeloid cells 2)
- NPM1 (nucleophosmin 1)
- PDE4B (phosphodiesterase 4B)
- NR4A2 (nuclear receptor subfamily 4 group A member 2)
- PLEKHB1 (pleckstrin homology domain containing B1)
- DNAJC5B (DnaJ heat shock protein family (Hsp40) member C5 beta)
- RND3 (Rho family GTPase 3)
- TPBG (trophoblast glycoprotein)
- CCL2 (C-C motif chemokine ligand 2)
- SLC19A3 (solute carrier family 19 member 3)
- CELSR1 (cadherin EGF LAG seven-pass G-type receptor 1)
- PLA2G7 (phospholipase A2 group VII)
- MREG (melanoregulin)
- SDC2 (syndecan 2)
- SLC39A11 (solute carrier family 39 member 11)
- PRXL2A (peroxiredoxin like 2A)
- CLN8 (CLN8 transmembrane ER and ERGIC protein)
- MMP12 (matrix metallopeptidase 12)
- TDRD9 (tudor domain containing 9)
- HSD11B1 (hydroxysteroid 11-beta dehydrogenase 1)
- ARHGAP24 (Rho GTPase activating protein 24)
- DNASE2B (deoxyribonuclease 2 beta)
- GATM (glycine amidinotransferase)
- TGFBR1 (transforming growth factor beta receptor 1)
- MYOZ1 (myozenin 1)
- SELPLG (selectin P ligand)
- DANCR (differentiation antagonizing non-protein coding RNA)
- IGF1 (insulin like growth factor 1)
- ITIH5 (inter-alpha-trypsin inhibitor heavy chain 5)
- RGS2 (regulator of G protein signaling 2)
- BCL2L11 (BCL2 like 11)
- KCNJ5 (potassium inwardly rectifying channel subfamily J member 5)
- PIR (pirin)
- OASL (2'-5'-oligoadenylate synthetase like)
- FLT1 (fms related receptor tyrosine kinase 1)
- GSR (glutathione-disulfide reductase)
- SPOCD1 (SPOC domain containing 1)
- CADPS2 (calcium dependent secretion activator 2)
- ATP6V0D2 (ATPase H+ transporting V0 subunit d2)
- THBS1 (thrombospondin 1)
- RPS6KA2 (ribosomal protein S6 kinase A2)
- TRAPPC2L (trafficking protein particle complex subunit 2L)
- VGLL3 (vestigial like family member 3)
- CCR5 (C-C motif chemokine receptor 5)
- TDRD6 (tudor domain containing 6)
- RPS17 (ribosomal protein S17)
- ITSN1 (intersectin 1)
- GBP2 (guanylate binding protein 2)
- ASRGL1 (asparaginase and isoaspartyl peptidase 1)
- SLC7A11 (solute carrier family 7 member 11)
- CYGB (cytoglobin)
- TNS1 (tensin 1)
- RAB11FIP5 (RAB11 family interacting protein 5)
- SLC26A11 (solute carrier family 26 member 11)
- FAM20C (FAM20C golgi associated secretory pathway kinase)
- TEX14 (testis expressed 14, intercellular bridge forming factor)
- NONO (non-POU domain containing octamer binding)
- SECTM1 (secreted and transmembrane 1)
- CHKA (choline kinase alpha)
- GCLC (glutamate-cysteine ligase catalytic subunit)
- DAB2 (DAB adaptor protein 2)
- CAMP (cathelicidin antimicrobial peptide)
- PDGFD (platelet derived growth factor D)

Study: PMID:16166618
Link: http://genesigdb.org/genesigdb/signaturedetail.jsp?signatureId=16166618-SuppTable1
